Cell type: Enterocyte progenitor cell, Caecum
Species: Mus musculus
Database: CellMarker 2.0
Papers: Defining the early stages of intestinal colonisation by whipworms. Nature communications 2022 (PMID 35365634)
Tissue: Caecum
Condition: normal

Marker genes (1):
- Ca1 (carbonic anhydrase 1): experiment (PMID 35365634)
